Organism: Homo sapiens
Source: Human Phenotype Ontology gene annotations

Genes with this phenotype in their diseases (1):
- OVOL2 (ovo like zinc finger 2): posterior polymorphous corneal dystrophy 1 (OMIM:122000)

Phenotype: Polymorphous posterior corneal dystrophy
This corneal dystrophy affects the posterior limiting membrane of the cornea and is characterized by polymorphous plaques of calcium deposits in the deep stromal layers of the cornea, and occasionally by vesicular lesions of the endothelium and edema of the deep corneal stroma.
Identifier: HP:0007915
Parent terms: is a Abnormal migration of corneal endothelium; is a Reduced number of corneal endothelial cells
